# Malnutrition

Organism: Homo sapiens
Source: Human Phenotype Ontology gene annotations

A deficiency in the intake of energy and nutrients.

Genes with this phenotype in their diseases (43):
- LMNB1 (lamin B1): Adult-onset autosomal dominant leukodystrophy (ORPHA:99027, occasional)
- COBLL1 (cordon-bleu WH2 repeat protein like 1): Cleft lip/palate (ORPHA:199306, occasional)
- GET4 (guided entry of tail-anchored proteins factor 4): congenital disorder of glycosylation, type IIy (OMIM:620200, 1/1)
- TYMP (thymidine phosphorylase): mitochondrial DNA depletion syndrome 1 (OMIM:603041)
- EFL1 (elongation factor like GTPase 1): Shwachman-Diamond syndrome (ORPHA:811, frequent)
- TP63 (tumor protein p63): Cleft lip/palate (ORPHA:199306, occasional)
- CDH1 (cadherin 1): Cleft lip/palate (ORPHA:199306, occasional)
- CTRC (chymotrypsin C): Tropical pancreatitis (ORPHA:103918, occasional)
- ALDOB (aldolase, fructose-bisphosphate B): hereditary fructose intolerance (OMIM:229600)
- SLC7A7 (solute carrier family 7 member 7): lysinuric protein intolerance (OMIM:222700)
- CRLF1 (cytokine receptor like factor 1): Idiopathic achalasia (ORPHA:930, occasional)
- HLA-DQB1 (major histocompatibility complex, class II, DQ beta 1): Idiopathic achalasia (ORPHA:930, occasional)
- LAMB3 (laminin subunit beta 3): Severe generalized junctional epidermolysis bullosa (ORPHA:79404, frequent)
- ATP6V0A1 (ATPase H+ transporting V0 subunit a1): neurodevelopmental disorder with epilepsy and brain atrophy (OMIM:619971, 1/2)
- ACTG2 (actin gamma 2, smooth muscle): visceral myopathy 1 (OMIM:155310)
- SAA1 (serum amyloid A1): AA amyloidosis (ORPHA:85445, frequent)
- LAMC2 (laminin subunit gamma 2): Severe generalized junctional epidermolysis bullosa (ORPHA:79404, frequent)
- DLX4 (distal-less homeobox 4): Cleft lip/palate (ORPHA:199306, occasional)
- SAR1B (secretion associated Ras related GTPase 1B): chylomicron retention disease (OMIM:246700)
- NOS1 (nitric oxide synthase 1): Idiopathic achalasia (ORPHA:930, occasional)
- IRF6 (interferon regulatory factor 6): Cleft lip/palate (ORPHA:199306, occasional)
- COX4I2 (cytochrome c oxidase subunit 4I2): Exocrine Pancreatic Insufficiency, Dyserythropoietic Anemia, and Calvarial Hyperostosis (OMIM:612714)
- LAMA3 (laminin subunit alpha 3): Severe generalized junctional epidermolysis bullosa (ORPHA:79404, frequent)
- DLG1 (discs large MAGUK scaffold protein 1): Cleft lip/palate (ORPHA:199306, occasional)
- RIC1 (RIC1 partner of RAB6A GEF complex): Cleft lip/palate (ORPHA:199306, occasional)
- POLG (DNA polymerase gamma, catalytic subunit): mitochondrial DNA depletion syndrome 1 (OMIM:603041); mitochondrial DNA depletion syndrome 4b (OMIM:613662)
- COL7A1 (collagen type VII alpha 1 chain): Autosomal recessive generalized dystrophic epidermolysis bullosa, severe form (ORPHA:79408, occasional); recessive dystrophic epidermolysis bullosa (OMIM:226600); Autosomal recessive generalized dystrophic epidermolysis bullosa, intermediate form (ORPHA:89842, frequent)
- MMP1 (matrix metallopeptidase 1): Autosomal recessive generalized dystrophic epidermolysis bullosa, severe form (ORPHA:79408, occasional)
- ARHGEF38 (Rho guanine nucleotide exchange factor 38): Cleft lip/palate (ORPHA:199306, occasional)
- LIPA (lipase A, lysosomal acid type): Wolman disease (ORPHA:75233, frequent)
- DNAJC21 (DnaJ heat shock protein family (Hsp40) member C21): Shwachman-Diamond syndrome (ORPHA:811, frequent)
- SBDS (SBDS ribosome maturation factor): Shwachman-Diamond syndrome (ORPHA:811, frequent)
- SPINK5 (serine peptidase inhibitor Kazal type 5): Netherton syndrome (OMIM:256500, 2/2)
- FOCAD (focadhesin): liver disease, severe congenital (OMIM:619991, 4/14)
- NECTIN1 (nectin cell adhesion molecule 1): Cleft lip/palate (ORPHA:199306, occasional)
- ARHGAP29 (Rho GTPase activating protein 29): Cleft lip/palate (ORPHA:199306, occasional)
- MYO5B (myosin VB): microvillus inclusion disease (OMIM:251850)
- HLA-DQA1 (major histocompatibility complex, class II, DQ alpha 1): Idiopathic achalasia (ORPHA:930, occasional)
- BMP4 (bone morphogenetic protein 4): Cleft lip/palate (ORPHA:199306, occasional)
- MSX1 (msh homeobox 1): Cleft lip/palate (ORPHA:199306, occasional)
- PDGFRA (platelet derived growth factor receptor alpha): Cleft lip/palate (ORPHA:199306, occasional)
- SPINK1 (serine peptidase inhibitor Kazal type 1): Tropical pancreatitis (ORPHA:103918, occasional)
- SLC5A1 (solute carrier family 5 member 1): Glucose-galactose malabsorption (ORPHA:35710, frequent)

Identifier: HP:0004395
Parent terms: is a Abdominal symptom
